Organism: Homo sapiens
Source: Probes & Drugs

Targets (19):
- AKT3 (AKT serine/threonine kinase 3): biochemical pActivity 5.3
- PDPK1 (3-phosphoinositide dependent protein kinase 1): biochemical pActivity 5.69
- MAPKAPK2 (MAPK activated protein kinase 2): biochemical pActivity 6.08
- AKT2 (AKT serine/threonine kinase 2): biochemical pActivity 5.98
- MARK3 (microtubule affinity regulating kinase 3): biochemical pActivity 6.8
- RPS6KA3 (ribosomal protein S6 kinase A3): biochemical pActivity 7.9
- MAPK1 (mitogen-activated protein kinase 1): biochemical pActivity 5.1
- PLK1 (polo like kinase 1): biochemical pActivity 5.9
- IKBKB (inhibitor of nuclear factor kappa B kinase subunit beta): biochemical pActivity 6.48
- PLK3 (polo like kinase 3): biochemical pActivity 6.1
- STK3 (serine/threonine kinase 3): biochemical pActivity 7.3
- CHEK2 (checkpoint kinase 2): biochemical pActivity 5.22
- CHEK1 (checkpoint kinase 1): biochemical pActivity 8.33
- CSF1R (colony stimulating factor 1 receptor): biochemical pActivity 7.4
- AKT1 (AKT serine/threonine kinase 1): biochemical pActivity 5.98
- GSK3B (glycogen synthase kinase 3 beta): biochemical pActivity 6.6
- RPS6KB1 (ribosomal protein S6 kinase B1): biochemical pActivity 5.7
- PIM1 (Pim-1 proto-oncogene, serine/threonine kinase): biochemical pActivity 5.98
- CDC42BPA (CDC42 binding protein kinase alpha): biochemical pActivity 5.19

Compound: PD086241
